Organism: Saccharomyces cerevisiae S288C
Source: Gene Ontology annotations
Aspect: molecular function
Evidence codes: IEA electronic annotation

Genes annotated directly (2):
- GLT1 (glutamate synthase (NADH)): enables, IEA
- PDX3 (pyridoxamine-phosphate oxidase PDX3): enables, IEA

Further genes annotated to more specific terms (6):
GDH2, GDH3, LPD1, GDH1, GCV2, YGR017W

GO term: oxidoreductase activity, acting on the CH-NH2 group of donors
Catalysis of an oxidation-reduction (redox) reaction in which a CH-NH2 group acts as a hydrogen or electron donor and reduces a hydrogen or electron acceptor.
Identifier: GO:0016638
Parent terms: is a oxidoreductase activity
Child terms with annotated genes: glutamate synthase activity (1); oxidoreductase activity, acting on the CH-NH2 group of donors, NAD or NADP as acceptor (4); oxidoreductase activity, acting on the CH-NH2 group of donors, oxygen as acceptor (2); oxidoreductase activity, acting on the CH-NH2 group of donors, disulfide as acceptor (2)
